# Fur-Like iModulon

Organism: Synechococcus elongatus PCC 7942
Source: iModulonDB, dataset elprecise300
Method: independent component analysis of an RNA expression compendium
Expression variance explained: 0.49%

Member genes:
- Synpcc7942_1406
- Synpcc7942_1407
- Synpcc7942_1409
- Synpcc7942_1540
- Synpcc7942_1541
- Synpcc7942_2169
- Synpcc7942_2170
- Synpcc7942_2172
- Synpcc7942_2173
- Synpcc7942_2174

Category: uncharacterized
